Organism: Homo sapiens
Source: Harmonizome dataset GO Biological Process Annotations 2023
Set type: biological process
Association: gene-biological process associations from curated gene annotations
Measurement: association by literature curation

Genes (10):
ARG1 ADSL ALDH18A1 ODC1 AZIN2 HNF4A AZIN1 ARG2 OTC SLC25A2

Gene set: ornithine metabolic process
The chemical reactions and pathways involving ornithine, an amino acid only rarely found in proteins, but which is important in living organisms as an intermediate in the reactions of the urea cycle and in arginine biosynthesis. (Gene Ontology, GO_0006591)
Link: http://amigo.geneontology.org/amigo/term/GO_0006591
